Organism: Caenorhabditis elegans
Source: Alliance of Genome Resources disease annotations
Evidence codes: IEA electronic annotation; IMP mutant phenotype

Associated genes (1):
- kqt-3 (Potassium voltage-gated channel subfamily KQT member 1): implicated via orthology, IEA based on KCNQ1 (Hsa), Kcnq1 (Mmu) | implicated, IMP PMID:15797864

Disease: Jervell-Lange Nielsen syndrome
A form of long QT syndrome that is associated with congenital deafness. It is characterized by abnormal cardioelectrophysiology involving the VOLTAGE-GATED POTASSIUM CHANNEL. It results from mutation of KCNQ1 gene (Subtype 1 or JLN1) or the KCNE1 gene (Subtype 2 or JLN2).
Identifier: DOID:2842
Synonyms: cardio-auditory-syncope syndrome; Cardioauditory Syndrome of Jervell and Lange Nielsen; Deafness, Congenital, and Functional Heart Disease; Jervell and Lange Nielsen Syndrome; Jervell and Lange-Nielson syndrome; Prolonged QT Interval in EKG and Sudden Death
Parent terms: is a long QT syndrome
